# positive regulation of response to endoplasmic reticulum stress

Organism: Homo sapiens
Source: miEAA, miRPathDB GO Biological process mature

microRNAs (10):
- hsa-miR-214-3p
- hsa-miR-331-3p
- hsa-miR-126-3p
- hsa-miR-210-3p
- hsa-miR-148b-5p
- hsa-miR-199a-5p
- hsa-miR-4517
- hsa-miR-200c-3p
- hsa-miR-34a-5p
- hsa-miR-6874-3p
